GO term: RNA polymerase III core binding
Species: Bos taurus
Database: Gene Ontology annotations
Description: Binding to an RNA polymerase III core enzyme, a multisubunit eukaryotic nuclear RNA polymerase typically composed of seventeen subunits.
Identifier: GO:0000994
Parent terms: is a RNA polymerase core enzyme binding
Aspect: molecular function
Evidence codes: IBA biological aspect of ancestor

Genes annotated directly (1):
- MAF1 (MAF1 homolog, negative regulator of RNA polymerase III): enables, IBA
